# rRNA 3'-end processing

Organism: Saccharomyces cerevisiae S288C
Source: Gene Ontology annotations
Aspect: biological process
Evidence codes: IBA biological aspect of ancestor

Any process involved in forming the mature 3' end of an rRNA molecule.

Genes annotated directly (2):
- REX3 (RNA exonuclease): involved in, IBA
- RNH70 (Rnh70p): involved in, IBA

Further genes annotated to more specific terms (21):
- RPS0A (40S ribosomal protein uS2 RPS0A)
- TSR1 (small subunit rRNA maturation protein TSR1)
- MTR4 (ATP-dependent RNA helicase MTR4)
- RRP42 (exosome non-catalytic core subunit RRP42)
- GSP1 (Ran GTPase GSP1)
- SKI6 (exosome non-catalytic core subunit SKI6)
- RRP6 (exosome nuclease subunit RRP6)
- RRP46 (exosome non-catalytic core subunit RRP46)
- REX2 (Rex2p)
- MPP6 (Mpp6p)
- RPS0B (40S ribosomal protein uS2 RPS0B)
- DIS3 (exosome catalytic subunit DIS3)
- RPS21B (40S ribosomal protein eS21 RPS21B)
- MTR3 (exosome non-catalytic core subunit MTR3)
- RRP45 (exosome non-catalytic core subunit RRP45)
- RPS21A (40S ribosomal protein eS21 RPS21A)
- RRP40 (exosome non-catalytic core subunit RRP40)
- LRP1 (Lrp1p)
- RRP43 (exosome non-catalytic core subunit RRP43)
- CSL4 (exosome non-catalytic core subunit CSL4)
- RRP4 (exosome non-catalytic core subunit RRP4)

Identifier: GO:0031125
Synonyms: rRNA 3' end processing
Parent terms: is a rRNA processing; is a RNA 3'-end processing
Child terms with annotated genes: endonucleolytic cleavage to generate mature 3'-end of SSU-rRNA from (SSU-rRNA, 5.8S rRNA, LSU-rRNA) (5); exonucleolytic trimming to generate mature 3'-end of 5.8S rRNA from tricistronic rRNA transcript (SSU-rRNA, 5.8S rRNA, LSU-rRNA) (18); generation of mature 3'-end of 5S rRNA generated by RNA polymerase III (1)
